Organism: Homo sapiens
Source: miEAA, GO Annotations indirect mature

microRNAs (1675):
hsa-let-7a-2-3p, hsa-let-7a-3p, hsa-let-7a-5p, hsa-let-7b-3p, hsa-let-7b-5p, hsa-let-7c-3p, hsa-let-7c-5p, hsa-let-7d-5p, hsa-let-7e-5p, hsa-let-7f-1-3p, hsa-let-7f-2-3p, hsa-let-7f-5p, hsa-let-7g-3p, hsa-let-7g-5p, hsa-let-7i-5p, hsa-miR-1-3p, hsa-miR-1-5p, hsa-miR-100-3p, hsa-miR-100-5p, hsa-miR-101-3p, hsa-miR-101-5p, hsa-miR-103a-2-5p, hsa-miR-103a-3p, hsa-miR-103b, hsa-miR-105-5p,
hsa-miR-106a-3p, hsa-miR-106a-5p, hsa-miR-106b-3p, hsa-miR-106b-5p, hsa-miR-107, hsa-miR-10a-5p, hsa-miR-10b-3p, hsa-miR-10b-5p, hsa-miR-1178-5p, hsa-miR-1181, hsa-miR-1182, hsa-miR-1183, hsa-miR-1184, hsa-miR-1185-1-3p, hsa-miR-1185-2-3p, hsa-miR-1185-5p, hsa-miR-1197, hsa-miR-1200, hsa-miR-1206, hsa-miR-1207-5p, hsa-miR-1208, hsa-miR-122-5p, hsa-miR-1224-3p, hsa-miR-1225-3p, hsa-miR-1226-3p,
hsa-miR-1226-5p, hsa-miR-1227-3p, hsa-miR-1227-5p, hsa-miR-1228-3p, hsa-miR-1228-5p, hsa-miR-1229-5p, hsa-miR-1233-3p, hsa-miR-1233-5p, hsa-miR-1234-3p, hsa-miR-1236-3p, hsa-miR-1237-3p, hsa-miR-1238-3p, hsa-miR-1238-5p, hsa-miR-124-3p, hsa-miR-1243, hsa-miR-1245a, hsa-miR-1247-3p, hsa-miR-1248, hsa-miR-1249-3p, hsa-miR-1249-5p, hsa-miR-1250-3p, hsa-miR-1251-3p, hsa-miR-1251-5p, hsa-miR-1252-3p, hsa-miR-1253,
hsa-miR-1255a, hsa-miR-1255b-5p, hsa-miR-1257, hsa-miR-125a-3p, hsa-miR-125a-5p, hsa-miR-125b-1-3p, hsa-miR-125b-2-3p, hsa-miR-125b-5p, hsa-miR-126-3p, hsa-miR-126-5p, hsa-miR-1260a, hsa-miR-1260b, hsa-miR-1261, hsa-miR-1262, hsa-miR-1264, hsa-miR-1271-3p, hsa-miR-1271-5p, hsa-miR-1273h-5p, hsa-miR-1275, hsa-miR-1276, hsa-miR-1277-3p, hsa-miR-1277-5p, hsa-miR-1279, hsa-miR-128-1-5p, hsa-miR-128-2-5p,
hsa-miR-128-3p, hsa-miR-1281, hsa-miR-1283, hsa-miR-1284, hsa-miR-1285-3p, hsa-miR-1286, hsa-miR-1287-5p, hsa-miR-1288-5p, hsa-miR-129-1-3p, hsa-miR-129-2-3p, hsa-miR-129-5p, hsa-miR-1292-3p, hsa-miR-1293, hsa-miR-1294, hsa-miR-1295b-3p, hsa-miR-1296-5p, hsa-miR-1297, hsa-miR-1298-3p, hsa-miR-1299, hsa-miR-1301-3p, hsa-miR-1303, hsa-miR-1304-3p, hsa-miR-1304-5p, hsa-miR-1305, hsa-miR-1307-3p,
hsa-miR-130a-3p, hsa-miR-130a-5p, hsa-miR-130b-3p, hsa-miR-130b-5p, hsa-miR-132-3p, hsa-miR-1321, hsa-miR-1323, hsa-miR-133a-3p, hsa-miR-133a-5p, hsa-miR-133b, hsa-miR-134-3p, hsa-miR-134-5p, hsa-miR-1343-3p, hsa-miR-1343-5p, hsa-miR-135a-5p, hsa-miR-135b-5p, hsa-miR-136-3p, hsa-miR-136-5p, hsa-miR-137-3p, hsa-miR-138-1-3p, hsa-miR-138-5p, hsa-miR-139-3p, hsa-miR-139-5p, hsa-miR-140-3p, hsa-miR-140-5p,
hsa-miR-141-3p, hsa-miR-142-3p, hsa-miR-142-5p, hsa-miR-143-3p, hsa-miR-143-5p, hsa-miR-144-3p, hsa-miR-144-5p, hsa-miR-145-3p, hsa-miR-145-5p, hsa-miR-1468-3p, hsa-miR-1468-5p, hsa-miR-146a-3p, hsa-miR-146a-5p, hsa-miR-146b-5p, hsa-miR-1470, hsa-miR-147a, hsa-miR-148a-3p, hsa-miR-148a-5p, hsa-miR-148b-3p, hsa-miR-149-3p, hsa-miR-149-5p, hsa-miR-150-3p, hsa-miR-150-5p, hsa-miR-151a-3p, hsa-miR-152-3p,
hsa-miR-153-3p, hsa-miR-153-5p, hsa-miR-1537-3p, hsa-miR-1538, hsa-miR-154-5p, hsa-miR-155-3p, hsa-miR-155-5p, hsa-miR-1587, hsa-miR-15a-3p, hsa-miR-15a-5p, hsa-miR-15b-3p, hsa-miR-15b-5p, hsa-miR-16-1-3p, hsa-miR-16-5p, hsa-miR-17-3p, hsa-miR-17-5p, hsa-miR-181a-5p, hsa-miR-181b-2-3p, hsa-miR-181b-3p, hsa-miR-181b-5p, hsa-miR-181c-5p, hsa-miR-181d-5p, hsa-miR-182-3p, hsa-miR-182-5p, hsa-miR-1827,
hsa-miR-183-3p, hsa-miR-183-5p, hsa-miR-184, hsa-miR-185-5p, hsa-miR-186-3p, hsa-miR-186-5p, hsa-miR-187-3p, hsa-miR-187-5p, hsa-miR-18a-3p, hsa-miR-18a-5p, hsa-miR-1908-5p, hsa-miR-1909-3p, hsa-miR-190a-3p, hsa-miR-190a-5p, hsa-miR-190b-5p, hsa-miR-191-5p, hsa-miR-1910-3p, hsa-miR-1910-5p, hsa-miR-1913, hsa-miR-1914-3p, hsa-miR-1915-3p, hsa-miR-192-3p, hsa-miR-192-5p, hsa-miR-193a-3p, hsa-miR-193a-5p,
hsa-miR-193b-3p, hsa-miR-194-3p, hsa-miR-194-5p, hsa-miR-195-5p, hsa-miR-196a-3p, hsa-miR-196a-5p, hsa-miR-196b-5p, hsa-miR-197-3p, hsa-miR-197-5p, hsa-miR-1972, hsa-miR-1976, hsa-miR-198, hsa-miR-199a-3p, hsa-miR-199a-5p, hsa-miR-199b-3p, hsa-miR-199b-5p, hsa-miR-19a-3p, hsa-miR-19a-5p, hsa-miR-19b-1-5p, hsa-miR-19b-2-5p, hsa-miR-19b-3p, hsa-miR-200a-3p, hsa-miR-200a-5p, hsa-miR-200b-3p, hsa-miR-200b-5p,
hsa-miR-200c-3p, hsa-miR-202-3p, hsa-miR-202-5p, hsa-miR-203a-3p, hsa-miR-203b-3p, hsa-miR-204-3p, hsa-miR-204-5p, hsa-miR-205-3p, hsa-miR-205-5p, hsa-miR-2052, hsa-miR-2053, hsa-miR-2054, hsa-miR-206, hsa-miR-208a-5p, hsa-miR-208b-5p, hsa-miR-20a-5p, hsa-miR-20b-3p, hsa-miR-20b-5p, hsa-miR-21-5p, hsa-miR-210-3p, hsa-miR-210-5p, hsa-miR-211-3p, hsa-miR-211-5p, hsa-miR-2110, hsa-miR-2113,
hsa-miR-2114-5p, hsa-miR-2116-3p, hsa-miR-2116-5p, hsa-miR-212-3p, hsa-miR-212-5p, hsa-miR-214-3p, hsa-miR-214-5p, hsa-miR-215-5p, hsa-miR-216a-3p, hsa-miR-216a-5p, hsa-miR-216b-3p, hsa-miR-217-5p, hsa-miR-218-5p, hsa-miR-219a-1-3p, hsa-miR-219a-2-3p, hsa-miR-219a-5p, hsa-miR-219b-3p, hsa-miR-219b-5p, hsa-miR-22-3p, hsa-miR-22-5p, hsa-miR-221-3p, hsa-miR-221-5p, hsa-miR-222-3p, hsa-miR-222-5p, hsa-miR-223-3p,
hsa-miR-223-5p, hsa-miR-224-3p, hsa-miR-224-5p, hsa-miR-2276-3p, hsa-miR-2276-5p, hsa-miR-2277-3p, hsa-miR-2278, hsa-miR-2355-3p, hsa-miR-2392, hsa-miR-23a-3p, hsa-miR-23a-5p, hsa-miR-23b-3p, hsa-miR-23b-5p, hsa-miR-23c, hsa-miR-24-3p, hsa-miR-2467-3p, hsa-miR-25-3p, hsa-miR-25-5p, hsa-miR-2681-5p, hsa-miR-2682-5p, hsa-miR-26a-5p, hsa-miR-26b-3p, hsa-miR-26b-5p, hsa-miR-27a-3p, hsa-miR-27a-5p,
hsa-miR-27b-3p, hsa-miR-27b-5p, hsa-miR-28-3p, hsa-miR-2861, hsa-miR-296-3p, hsa-miR-296-5p, hsa-miR-297, hsa-miR-298, hsa-miR-299-5p, hsa-miR-29a-3p, hsa-miR-29a-5p, hsa-miR-29b-1-5p, hsa-miR-29b-3p, hsa-miR-29c-3p, hsa-miR-300, hsa-miR-301a-3p, hsa-miR-301a-5p, hsa-miR-301b-3p, hsa-miR-301b-5p, hsa-miR-302a-3p, hsa-miR-302a-5p, hsa-miR-302b-3p, hsa-miR-302b-5p, hsa-miR-302c-3p, hsa-miR-302c-5p,
hsa-miR-302d-3p, hsa-miR-302d-5p, hsa-miR-302e, hsa-miR-302f, hsa-miR-3065-3p, hsa-miR-3065-5p, hsa-miR-30a-3p, hsa-miR-30a-5p, hsa-miR-30b-3p, hsa-miR-30b-5p, hsa-miR-30c-1-3p, hsa-miR-30c-2-3p, hsa-miR-30c-5p, hsa-miR-30d-3p, hsa-miR-30d-5p, hsa-miR-30e-3p, hsa-miR-30e-5p, hsa-miR-31-3p, hsa-miR-31-5p, hsa-miR-3116, hsa-miR-3118, hsa-miR-3119, hsa-miR-3120-3p, hsa-miR-3120-5p, hsa-miR-3121-3p,
hsa-miR-3121-5p, hsa-miR-3122, hsa-miR-3123, hsa-miR-3124-3p, hsa-miR-3125, hsa-miR-3126-3p, hsa-miR-3126-5p, hsa-miR-3127-3p, hsa-miR-3127-5p, hsa-miR-3130-3p, hsa-miR-3132, hsa-miR-3133, hsa-miR-3134, hsa-miR-3135b, hsa-miR-3136-5p, hsa-miR-3137, hsa-miR-3140-3p, hsa-miR-3140-5p, hsa-miR-3144-5p, hsa-miR-3147, hsa-miR-3148, hsa-miR-3149, hsa-miR-3150a-3p, hsa-miR-3150b-3p, hsa-miR-3151-5p,
hsa-miR-3152-3p, hsa-miR-3152-5p, hsa-miR-3153, hsa-miR-3155a, hsa-miR-3155b, hsa-miR-3156-5p, hsa-miR-3158-3p, hsa-miR-3159, hsa-miR-3160-3p, hsa-miR-3161, hsa-miR-3162-5p, hsa-miR-3163, hsa-miR-3164, hsa-miR-3165, hsa-miR-3173-3p, hsa-miR-3175, hsa-miR-3176, hsa-miR-3177-5p, hsa-miR-3179, hsa-miR-3180, hsa-miR-3180-3p, hsa-miR-3180-5p, hsa-miR-3183, hsa-miR-3184-5p, hsa-miR-3185,
hsa-miR-3187-3p, hsa-miR-3187-5p, hsa-miR-3189-3p, hsa-miR-3190-3p, hsa-miR-3190-5p, hsa-miR-3191-3p, hsa-miR-3191-5p, hsa-miR-3192-3p, hsa-miR-3192-5p, hsa-miR-3195, hsa-miR-3196, hsa-miR-3197, hsa-miR-3199, hsa-miR-32-3p, hsa-miR-32-5p, hsa-miR-3200-3p, hsa-miR-3200-5p, hsa-miR-3202, hsa-miR-320a-3p, hsa-miR-323a-3p, hsa-miR-323a-5p, hsa-miR-323b-3p, hsa-miR-323b-5p, hsa-miR-324-3p, hsa-miR-324-5p,
hsa-miR-326, hsa-miR-328-3p, hsa-miR-328-5p, hsa-miR-329-3p, hsa-miR-329-5p, hsa-miR-330-3p, hsa-miR-330-5p, hsa-miR-331-3p, hsa-miR-331-5p, hsa-miR-335-3p, hsa-miR-335-5p, hsa-miR-337-3p, hsa-miR-338-3p, hsa-miR-338-5p, hsa-miR-339-5p, hsa-miR-33a-3p, hsa-miR-33a-5p, hsa-miR-33b-3p, hsa-miR-340-3p, hsa-miR-340-5p, hsa-miR-342-3p, hsa-miR-342-5p, hsa-miR-345-3p, hsa-miR-345-5p, hsa-miR-346,
hsa-miR-34a-3p, hsa-miR-34a-5p, hsa-miR-34b-3p, hsa-miR-34b-5p, hsa-miR-34c-3p, hsa-miR-34c-5p, hsa-miR-3529-3p, hsa-miR-3529-5p, hsa-miR-3605-5p, hsa-miR-3606-3p, hsa-miR-3606-5p, hsa-miR-3609, hsa-miR-361-3p, hsa-miR-3611, hsa-miR-3612, hsa-miR-3613-3p, hsa-miR-3614-3p, hsa-miR-3614-5p, hsa-miR-3615, hsa-miR-3616-5p, hsa-miR-3617-3p, hsa-miR-3617-5p, hsa-miR-3619-3p, hsa-miR-3619-5p, hsa-miR-362-3p,
hsa-miR-362-5p, hsa-miR-3620-3p, hsa-miR-3620-5p, hsa-miR-3622b-5p, hsa-miR-363-3p, hsa-miR-363-5p, hsa-miR-3646, hsa-miR-3652, hsa-miR-3657, hsa-miR-3658, hsa-miR-365a-3p, hsa-miR-365a-5p, hsa-miR-365b-3p, hsa-miR-365b-5p, hsa-miR-3660, hsa-miR-3661, hsa-miR-3662, hsa-miR-3663-3p, hsa-miR-3663-5p, hsa-miR-3664-3p, hsa-miR-3664-5p, hsa-miR-3665, hsa-miR-3666, hsa-miR-3667-3p, hsa-miR-367-3p,
hsa-miR-3672, hsa-miR-3675-3p, hsa-miR-3675-5p, hsa-miR-3679-3p, hsa-miR-3679-5p, hsa-miR-3680-3p, hsa-miR-3681-3p, hsa-miR-3682-3p, hsa-miR-3682-5p, hsa-miR-3685, hsa-miR-3688-3p, hsa-miR-3689a-3p, hsa-miR-3689b-3p, hsa-miR-3689c, hsa-miR-3689d, hsa-miR-369-3p, hsa-miR-369-5p, hsa-miR-3690, hsa-miR-3692-3p, hsa-miR-370-3p, hsa-miR-3714, hsa-miR-371a-3p, hsa-miR-371a-5p, hsa-miR-371b-3p, hsa-miR-371b-5p,
hsa-miR-372-3p, hsa-miR-372-5p, hsa-miR-373-3p, hsa-miR-373-5p, hsa-miR-374a-5p, hsa-miR-374b-5p, hsa-miR-374c-5p, hsa-miR-375-3p, hsa-miR-376a-3p, hsa-miR-376a-5p, hsa-miR-376c-3p, hsa-miR-377-3p, hsa-miR-377-5p, hsa-miR-378a-3p, hsa-miR-378a-5p, hsa-miR-378g, hsa-miR-379-5p, hsa-miR-381-3p, hsa-miR-382-3p, hsa-miR-383-3p, hsa-miR-383-5p, hsa-miR-384, hsa-miR-3908, hsa-miR-3910, hsa-miR-3913-3p,
hsa-miR-3913-5p, hsa-miR-3916, hsa-miR-3919, hsa-miR-3920, hsa-miR-3921, hsa-miR-3922-3p, hsa-miR-3924, hsa-miR-3925-3p, hsa-miR-3925-5p, hsa-miR-3926, hsa-miR-3927-3p, hsa-miR-3927-5p, hsa-miR-3928-3p, hsa-miR-3929, hsa-miR-3934-5p, hsa-miR-3935, hsa-miR-3937, hsa-miR-3940-3p, hsa-miR-3940-5p, hsa-miR-3941, hsa-miR-3942-3p, hsa-miR-3942-5p, hsa-miR-3943, hsa-miR-3973, hsa-miR-3978,
hsa-miR-409-3p, hsa-miR-409-5p, hsa-miR-410-3p, hsa-miR-411-5p, hsa-miR-423-3p, hsa-miR-423-5p, hsa-miR-424-3p, hsa-miR-424-5p, hsa-miR-425-5p, hsa-miR-4251, hsa-miR-4252, hsa-miR-4253, hsa-miR-4257, hsa-miR-4258, hsa-miR-4260, hsa-miR-4262, hsa-miR-4263, hsa-miR-4264, hsa-miR-4266, hsa-miR-4267, hsa-miR-4270, hsa-miR-4271, hsa-miR-4272, hsa-miR-4273, hsa-miR-4274,
hsa-miR-4276, hsa-miR-4279, hsa-miR-4280, hsa-miR-4281, hsa-miR-4282, hsa-miR-4284, hsa-miR-4286, hsa-miR-4287, hsa-miR-4289, hsa-miR-4290, hsa-miR-4292, hsa-miR-4295, hsa-miR-4299, hsa-miR-4300, hsa-miR-4301, hsa-miR-4304, hsa-miR-4305, hsa-miR-4306, hsa-miR-4308, hsa-miR-431-5p, hsa-miR-4310, hsa-miR-4311, hsa-miR-4312, hsa-miR-4315, hsa-miR-4316,
hsa-miR-4319, hsa-miR-432-3p, hsa-miR-4324, hsa-miR-4326, hsa-miR-4327, hsa-miR-4328, hsa-miR-4329, hsa-miR-433-3p, hsa-miR-4330, hsa-miR-4418, hsa-miR-4420, hsa-miR-4421, hsa-miR-4423-3p, hsa-miR-4425, hsa-miR-4427, hsa-miR-4428, hsa-miR-4430, hsa-miR-4433a-3p, hsa-miR-4433a-5p, hsa-miR-4433b-3p, hsa-miR-4433b-5p, hsa-miR-4435, hsa-miR-4436a, hsa-miR-4438, hsa-miR-4439,
hsa-miR-4441, hsa-miR-4442, hsa-miR-4446-3p, hsa-miR-4446-5p, hsa-miR-4447, hsa-miR-4451, hsa-miR-4452, hsa-miR-4453, hsa-miR-4454, hsa-miR-4455, hsa-miR-4456, hsa-miR-4457, hsa-miR-4458, hsa-miR-4463, hsa-miR-4464, hsa-miR-4465, hsa-miR-4467, hsa-miR-4468, hsa-miR-4469, hsa-miR-4470, hsa-miR-4471, hsa-miR-4472, hsa-miR-4473, hsa-miR-4474-5p, hsa-miR-4477b,
hsa-miR-4478, hsa-miR-4479, hsa-miR-448, hsa-miR-4480, hsa-miR-4481, hsa-miR-4483, hsa-miR-4484, hsa-miR-4485-3p, hsa-miR-4485-5p, hsa-miR-4486, hsa-miR-4487, hsa-miR-4490, hsa-miR-4492, hsa-miR-4493, hsa-miR-4494, hsa-miR-4495, hsa-miR-4496, hsa-miR-4498, hsa-miR-4499, hsa-miR-449a, hsa-miR-449b-3p, hsa-miR-449b-5p, hsa-miR-449c-5p, hsa-miR-4500, hsa-miR-4501,
hsa-miR-4504, hsa-miR-4505, hsa-miR-4506, hsa-miR-4507, hsa-miR-4508, hsa-miR-4509, hsa-miR-450a-1-3p, hsa-miR-450a-2-3p, hsa-miR-450b-3p, hsa-miR-450b-5p, hsa-miR-4510, hsa-miR-4511, hsa-miR-4513, hsa-miR-4519, hsa-miR-451a, hsa-miR-451b, hsa-miR-452-3p, hsa-miR-452-5p, hsa-miR-4521, hsa-miR-4523, hsa-miR-4524a-3p, hsa-miR-4524b-3p, hsa-miR-4525, hsa-miR-4526, hsa-miR-4529-5p,
hsa-miR-4530, hsa-miR-4533, hsa-miR-4534, hsa-miR-4535, hsa-miR-4537, hsa-miR-4538, hsa-miR-4539, hsa-miR-454-3p, hsa-miR-454-5p, hsa-miR-455-3p, hsa-miR-455-5p, hsa-miR-4633-3p, hsa-miR-4633-5p, hsa-miR-4635, hsa-miR-4637, hsa-miR-4638-3p, hsa-miR-4638-5p, hsa-miR-4639-3p, hsa-miR-4641, hsa-miR-4643, hsa-miR-4644, hsa-miR-4645-5p, hsa-miR-4646-3p, hsa-miR-4646-5p, hsa-miR-4649-3p,
hsa-miR-4649-5p, hsa-miR-4650-3p, hsa-miR-4650-5p, hsa-miR-4651, hsa-miR-4652-3p, hsa-miR-4652-5p, hsa-miR-4653-5p, hsa-miR-4655-5p, hsa-miR-4656, hsa-miR-4659a-3p, hsa-miR-4659a-5p, hsa-miR-4659b-3p, hsa-miR-4659b-5p, hsa-miR-466, hsa-miR-4661-3p, hsa-miR-4661-5p, hsa-miR-4664-5p, hsa-miR-4665-5p, hsa-miR-4666a-3p, hsa-miR-4666a-5p, hsa-miR-4667-3p, hsa-miR-4667-5p, hsa-miR-4668-3p, hsa-miR-4668-5p, hsa-miR-4669,
hsa-miR-4670-3p, hsa-miR-4671-3p, hsa-miR-4673, hsa-miR-4675, hsa-miR-4676-3p, hsa-miR-4677-5p, hsa-miR-4678, hsa-miR-4680-3p, hsa-miR-4681, hsa-miR-4683, hsa-miR-4684-5p, hsa-miR-4685-3p, hsa-miR-4686, hsa-miR-4687-5p, hsa-miR-4688, hsa-miR-4690-3p, hsa-miR-4691-3p, hsa-miR-4691-5p, hsa-miR-4693-5p, hsa-miR-4694-3p, hsa-miR-4695-3p, hsa-miR-4695-5p, hsa-miR-4696, hsa-miR-4697-3p, hsa-miR-4698,
hsa-miR-4699-3p, hsa-miR-4700-5p, hsa-miR-4701-3p, hsa-miR-4701-5p, hsa-miR-4703-5p, hsa-miR-4704-3p, hsa-miR-4705, hsa-miR-4706, hsa-miR-4708-3p, hsa-miR-4708-5p, hsa-miR-4709-3p, hsa-miR-4709-5p, hsa-miR-4710, hsa-miR-4711-3p, hsa-miR-4712-3p, hsa-miR-4712-5p, hsa-miR-4713-3p, hsa-miR-4713-5p, hsa-miR-4714-3p, hsa-miR-4716-3p, hsa-miR-4716-5p, hsa-miR-4717-5p, hsa-miR-4719, hsa-miR-4720-3p, hsa-miR-4720-5p,
hsa-miR-4722-3p, hsa-miR-4722-5p, hsa-miR-4723-3p, hsa-miR-4723-5p, hsa-miR-4724-3p, hsa-miR-4724-5p, hsa-miR-4725-3p, hsa-miR-4725-5p, hsa-miR-4726-3p, hsa-miR-4727-5p, hsa-miR-4728-5p, hsa-miR-4729, hsa-miR-4730, hsa-miR-4731-3p, hsa-miR-4731-5p, hsa-miR-4732-3p, hsa-miR-4732-5p, hsa-miR-4733-5p, hsa-miR-4734, hsa-miR-4735-5p, hsa-miR-4736, hsa-miR-4738-3p, hsa-miR-4739, hsa-miR-4741, hsa-miR-4742-3p,
hsa-miR-4743-5p, hsa-miR-4744, hsa-miR-4745-3p, hsa-miR-4745-5p, hsa-miR-4747-5p, hsa-miR-4748, hsa-miR-4749-3p, hsa-miR-4749-5p, hsa-miR-4752, hsa-miR-4753-3p, hsa-miR-4755-3p, hsa-miR-4755-5p, hsa-miR-4756-5p, hsa-miR-4760-3p, hsa-miR-4761-5p, hsa-miR-4762-3p, hsa-miR-4763-3p, hsa-miR-4763-5p, hsa-miR-4764-5p, hsa-miR-4766-3p, hsa-miR-4766-5p, hsa-miR-4768-3p, hsa-miR-4768-5p, hsa-miR-4769-3p, hsa-miR-4770,
hsa-miR-4772-3p, hsa-miR-4774-3p, hsa-miR-4774-5p, hsa-miR-4775, hsa-miR-4776-3p, hsa-miR-4777-3p, hsa-miR-4778-5p, hsa-miR-4779, hsa-miR-4780, hsa-miR-4781-3p, hsa-miR-4781-5p, hsa-miR-4782-5p, hsa-miR-4783-5p, hsa-miR-4784, hsa-miR-4785, hsa-miR-4786-5p, hsa-miR-4787-3p, hsa-miR-4789-3p, hsa-miR-4789-5p, hsa-miR-4790-3p, hsa-miR-4790-5p, hsa-miR-4793-3p, hsa-miR-4793-5p, hsa-miR-4794, hsa-miR-4795-3p,
hsa-miR-4795-5p, hsa-miR-4796-3p, hsa-miR-4797-3p, hsa-miR-4797-5p, hsa-miR-4799-3p, hsa-miR-4799-5p, hsa-miR-4800-5p, hsa-miR-4801, hsa-miR-4803, hsa-miR-4804-3p, hsa-miR-4804-5p, hsa-miR-483-3p, hsa-miR-483-5p, hsa-miR-484, hsa-miR-485-3p, hsa-miR-485-5p, hsa-miR-486-3p, hsa-miR-486-5p, hsa-miR-488-3p, hsa-miR-488-5p, hsa-miR-490-3p, hsa-miR-490-5p, hsa-miR-491-5p, hsa-miR-492, hsa-miR-493-3p,
hsa-miR-493-5p, hsa-miR-494-3p, hsa-miR-495-3p, hsa-miR-497-5p, hsa-miR-498-5p, hsa-miR-499a-3p, hsa-miR-499b-3p, hsa-miR-5000-3p, hsa-miR-5001-3p, hsa-miR-5001-5p, hsa-miR-5003-3p, hsa-miR-5003-5p, hsa-miR-5004-5p, hsa-miR-5006-3p, hsa-miR-5007-3p, hsa-miR-5009-3p, hsa-miR-500a-3p, hsa-miR-500a-5p, hsa-miR-500b-5p, hsa-miR-501-5p, hsa-miR-5010-5p, hsa-miR-5011-5p, hsa-miR-502-5p, hsa-miR-503-5p, hsa-miR-504-3p,
hsa-miR-504-5p, hsa-miR-5047, hsa-miR-505-3p, hsa-miR-505-5p, hsa-miR-506-3p, hsa-miR-506-5p, hsa-miR-508-5p, hsa-miR-5087, hsa-miR-5088-3p, hsa-miR-5088-5p, hsa-miR-5089-5p, hsa-miR-509-3-5p, hsa-miR-509-3p, hsa-miR-509-5p, hsa-miR-5090, hsa-miR-5091, hsa-miR-5093, hsa-miR-5094, hsa-miR-510-3p, hsa-miR-510-5p, hsa-miR-5100, hsa-miR-511-3p, hsa-miR-512-3p, hsa-miR-512-5p, hsa-miR-513a-3p,
hsa-miR-513a-5p, hsa-miR-513b-3p, hsa-miR-513c-3p, hsa-miR-515-3p, hsa-miR-515-5p, hsa-miR-516b-5p, hsa-miR-517-5p, hsa-miR-5186, hsa-miR-5187-3p, hsa-miR-5187-5p, hsa-miR-5189-3p, hsa-miR-5189-5p, hsa-miR-518a-3p, hsa-miR-518a-5p, hsa-miR-518b, hsa-miR-518c-3p, hsa-miR-518c-5p, hsa-miR-518d-3p, hsa-miR-518e-3p, hsa-miR-518f-3p, hsa-miR-5190, hsa-miR-5192, hsa-miR-5194, hsa-miR-5196-3p, hsa-miR-5196-5p,
hsa-miR-5197-3p, hsa-miR-5197-5p, hsa-miR-519a-3p, hsa-miR-519b-3p, hsa-miR-519c-3p, hsa-miR-519d-3p, hsa-miR-519d-5p, hsa-miR-519e-3p, hsa-miR-519e-5p, hsa-miR-520a-3p, hsa-miR-520a-5p, hsa-miR-520b-3p, hsa-miR-520c-3p, hsa-miR-520d-3p, hsa-miR-520d-5p, hsa-miR-520e-3p, hsa-miR-520f-3p, hsa-miR-520f-5p, hsa-miR-520g-3p, hsa-miR-520h, hsa-miR-522-3p, hsa-miR-524-5p, hsa-miR-525-5p, hsa-miR-526b-3p, hsa-miR-526b-5p,
hsa-miR-527, hsa-miR-532-3p, hsa-miR-532-5p, hsa-miR-539-3p, hsa-miR-539-5p, hsa-miR-541-3p, hsa-miR-541-5p, hsa-miR-542-3p, hsa-miR-542-5p, hsa-miR-543, hsa-miR-544a, hsa-miR-544b, hsa-miR-545-3p, hsa-miR-545-5p, hsa-miR-548a-3p, hsa-miR-548a-5p, hsa-miR-548aa, hsa-miR-548ab, hsa-miR-548ac, hsa-miR-548ad-3p, hsa-miR-548ad-5p, hsa-miR-548ae-3p, hsa-miR-548ae-5p, hsa-miR-548ag, hsa-miR-548ah-3p,
hsa-miR-548ah-5p, hsa-miR-548ai, hsa-miR-548aj-3p, hsa-miR-548aj-5p, hsa-miR-548ak, hsa-miR-548am-3p, hsa-miR-548am-5p, hsa-miR-548ap-3p, hsa-miR-548ap-5p, hsa-miR-548aq-3p, hsa-miR-548aq-5p, hsa-miR-548ar-3p, hsa-miR-548ar-5p, hsa-miR-548as-3p, hsa-miR-548as-5p, hsa-miR-548at-3p, hsa-miR-548at-5p, hsa-miR-548au-5p, hsa-miR-548av-5p, hsa-miR-548aw, hsa-miR-548ay-3p, hsa-miR-548ay-5p, hsa-miR-548az-3p, hsa-miR-548az-5p, hsa-miR-548b-3p,
hsa-miR-548b-5p, hsa-miR-548ba, hsa-miR-548bb-3p, hsa-miR-548bb-5p, hsa-miR-548c-3p, hsa-miR-548c-5p, hsa-miR-548d-3p, hsa-miR-548d-5p, hsa-miR-548e-3p, hsa-miR-548e-5p, hsa-miR-548f-3p, hsa-miR-548f-5p, hsa-miR-548g-3p, hsa-miR-548g-5p, hsa-miR-548h-3p, hsa-miR-548h-5p, hsa-miR-548i, hsa-miR-548j-3p, hsa-miR-548j-5p, hsa-miR-548k, hsa-miR-548l, hsa-miR-548n, hsa-miR-548o-3p, hsa-miR-548o-5p, hsa-miR-548p,
hsa-miR-548q, hsa-miR-548s, hsa-miR-548t-3p, hsa-miR-548t-5p, hsa-miR-548u, hsa-miR-548v, hsa-miR-548w, hsa-miR-548x-3p, hsa-miR-548x-5p, hsa-miR-548y, hsa-miR-548z, hsa-miR-549a-3p, hsa-miR-550a-3-5p, hsa-miR-550a-5p, hsa-miR-550b-2-5p, hsa-miR-550b-3p, hsa-miR-551b-5p, hsa-miR-552-3p, hsa-miR-552-5p, hsa-miR-554, hsa-miR-555, hsa-miR-5571-3p, hsa-miR-5571-5p, hsa-miR-5572, hsa-miR-5579-5p,
hsa-miR-558, hsa-miR-5580-3p, hsa-miR-5580-5p, hsa-miR-5581-3p, hsa-miR-5582-3p, hsa-miR-5582-5p, hsa-miR-5583-3p, hsa-miR-5584-5p, hsa-miR-5585-3p, hsa-miR-5586-3p, hsa-miR-5586-5p, hsa-miR-5587-5p, hsa-miR-5588-5p, hsa-miR-5589-3p, hsa-miR-5589-5p, hsa-miR-559, hsa-miR-5590-3p, hsa-miR-5590-5p, hsa-miR-5591-5p, hsa-miR-561-3p, hsa-miR-561-5p, hsa-miR-562, hsa-miR-567, hsa-miR-5680, hsa-miR-5681a,
hsa-miR-5683, hsa-miR-5684, hsa-miR-5685, hsa-miR-5688, hsa-miR-5689, hsa-miR-569, hsa-miR-5690, hsa-miR-5692a, hsa-miR-5692b, hsa-miR-5692c, hsa-miR-5693, hsa-miR-5695, hsa-miR-5696, hsa-miR-5697, hsa-miR-5698, hsa-miR-5699-3p, hsa-miR-570-3p, hsa-miR-570-5p, hsa-miR-5700, hsa-miR-5701, hsa-miR-5704, hsa-miR-5706, hsa-miR-573, hsa-miR-5739, hsa-miR-574-3p,
hsa-miR-574-5p, hsa-miR-576-5p, hsa-miR-577, hsa-miR-5787, hsa-miR-579-3p, hsa-miR-580-3p, hsa-miR-580-5p, hsa-miR-581, hsa-miR-582-5p, hsa-miR-583, hsa-miR-584-3p, hsa-miR-584-5p, hsa-miR-586, hsa-miR-587, hsa-miR-588, hsa-miR-589-5p, hsa-miR-590-3p, hsa-miR-590-5p, hsa-miR-592, hsa-miR-593-3p, hsa-miR-595, hsa-miR-596, hsa-miR-597-5p, hsa-miR-599, hsa-miR-603,
hsa-miR-605-3p, hsa-miR-605-5p, hsa-miR-606, hsa-miR-6069, hsa-miR-607, hsa-miR-6072, hsa-miR-6073, hsa-miR-6074, hsa-miR-6077, hsa-miR-608, hsa-miR-6080, hsa-miR-6083, hsa-miR-6084, hsa-miR-6086, hsa-miR-6088, hsa-miR-6089, hsa-miR-6090, hsa-miR-610, hsa-miR-612, hsa-miR-6124, hsa-miR-6126, hsa-miR-6127, hsa-miR-6128, hsa-miR-6129, hsa-miR-613,
hsa-miR-6130, hsa-miR-6131, hsa-miR-6133, hsa-miR-6134, hsa-miR-615-3p, hsa-miR-615-5p, hsa-miR-616-3p, hsa-miR-616-5p, hsa-miR-617, hsa-miR-618, hsa-miR-619-5p, hsa-miR-623, hsa-miR-624-3p, hsa-miR-625-5p, hsa-miR-627-3p, hsa-miR-627-5p, hsa-miR-628-5p, hsa-miR-629-3p, hsa-miR-629-5p, hsa-miR-630, hsa-miR-631, hsa-miR-633, hsa-miR-634, hsa-miR-635, hsa-miR-636,
hsa-miR-637, hsa-miR-638, hsa-miR-640, hsa-miR-641, hsa-miR-642a-5p, hsa-miR-643, hsa-miR-645, hsa-miR-646, hsa-miR-647, hsa-miR-6499-3p, hsa-miR-650, hsa-miR-6500-3p, hsa-miR-6500-5p, hsa-miR-6501-3p, hsa-miR-6502-3p, hsa-miR-6504-3p, hsa-miR-6506-5p, hsa-miR-6507-3p, hsa-miR-6507-5p, hsa-miR-6508-5p, hsa-miR-6509-5p, hsa-miR-651-3p, hsa-miR-651-5p, hsa-miR-6510-5p, hsa-miR-6511a-3p,
hsa-miR-6511a-5p, hsa-miR-6511b-3p, hsa-miR-6511b-5p, hsa-miR-6512-3p, hsa-miR-6512-5p, hsa-miR-6513-3p, hsa-miR-6513-5p, hsa-miR-6514-3p, hsa-miR-6515-3p, hsa-miR-6515-5p, hsa-miR-6516-3p, hsa-miR-6516-5p, hsa-miR-653-3p, hsa-miR-653-5p, hsa-miR-655-3p, hsa-miR-656-3p, hsa-miR-658, hsa-miR-659-5p, hsa-miR-660-3p, hsa-miR-661, hsa-miR-663a, hsa-miR-663b, hsa-miR-664a-3p, hsa-miR-664a-5p, hsa-miR-664b-3p,
hsa-miR-665, hsa-miR-668-5p, hsa-miR-670-3p, hsa-miR-670-5p, hsa-miR-6715a-3p, hsa-miR-6715b-3p, hsa-miR-6716-5p, hsa-miR-6720-3p, hsa-miR-6720-5p, hsa-miR-6721-5p, hsa-miR-6722-3p, hsa-miR-6726-3p, hsa-miR-6726-5p, hsa-miR-6727-3p, hsa-miR-6727-5p, hsa-miR-6729-5p, hsa-miR-6730-3p, hsa-miR-6731-5p, hsa-miR-6732-3p, hsa-miR-6733-5p, hsa-miR-6734-3p, hsa-miR-6734-5p, hsa-miR-6735-3p, hsa-miR-6736-3p, hsa-miR-6736-5p,
hsa-miR-6737-5p, hsa-miR-6738-3p, hsa-miR-6738-5p, hsa-miR-6739-3p, hsa-miR-6739-5p, hsa-miR-6740-5p, hsa-miR-6741-3p, hsa-miR-6741-5p, hsa-miR-6742-3p, hsa-miR-6742-5p, hsa-miR-6743-5p, hsa-miR-6744-5p, hsa-miR-6745, hsa-miR-6746-5p, hsa-miR-6747-3p, hsa-miR-6747-5p, hsa-miR-6748-3p, hsa-miR-6749-3p, hsa-miR-6749-5p, hsa-miR-675-3p, hsa-miR-6750-5p, hsa-miR-6751-5p, hsa-miR-6752-3p, hsa-miR-6752-5p, hsa-miR-6754-5p,
hsa-miR-6756-3p, hsa-miR-6756-5p, hsa-miR-6757-5p, hsa-miR-6758-3p, hsa-miR-6758-5p, hsa-miR-6759-3p, hsa-miR-676-3p, hsa-miR-676-5p, hsa-miR-6760-3p, hsa-miR-6760-5p, hsa-miR-6761-3p, hsa-miR-6761-5p, hsa-miR-6762-3p, hsa-miR-6762-5p, hsa-miR-6763-5p, hsa-miR-6764-3p, hsa-miR-6764-5p, hsa-miR-6765-3p, hsa-miR-6765-5p, hsa-miR-6766-5p, hsa-miR-6769b-3p, hsa-miR-6770-3p, hsa-miR-6770-5p, hsa-miR-6771-3p, hsa-miR-6771-5p,
hsa-miR-6774-5p, hsa-miR-6775-5p, hsa-miR-6776-5p, hsa-miR-6777-3p, hsa-miR-6778-3p, hsa-miR-6778-5p, hsa-miR-6779-3p, hsa-miR-6779-5p, hsa-miR-6780a-3p, hsa-miR-6780a-5p, hsa-miR-6780b-5p, hsa-miR-6781-5p, hsa-miR-6782-3p, hsa-miR-6782-5p, hsa-miR-6783-3p, hsa-miR-6783-5p, hsa-miR-6785-5p, hsa-miR-6787-3p, hsa-miR-6787-5p, hsa-miR-6788-5p, hsa-miR-6790-3p, hsa-miR-6791-3p, hsa-miR-6791-5p, hsa-miR-6792-3p, hsa-miR-6794-3p,
hsa-miR-6794-5p, hsa-miR-6795-3p, hsa-miR-6795-5p, hsa-miR-6796-3p, hsa-miR-6796-5p, hsa-miR-6797-5p, hsa-miR-6798-5p, hsa-miR-6799-5p, hsa-miR-6800-3p, hsa-miR-6800-5p, hsa-miR-6801-3p, hsa-miR-6801-5p, hsa-miR-6802-3p, hsa-miR-6802-5p, hsa-miR-6803-5p, hsa-miR-6804-5p, hsa-miR-6806-5p, hsa-miR-6807-5p, hsa-miR-6808-5p, hsa-miR-6809-3p, hsa-miR-6809-5p, hsa-miR-6810-3p, hsa-miR-6810-5p, hsa-miR-6811-3p, hsa-miR-6811-5p,
hsa-miR-6812-5p, hsa-miR-6814-5p, hsa-miR-6815-5p, hsa-miR-6816-3p, hsa-miR-6816-5p, hsa-miR-6817-3p, hsa-miR-6817-5p, hsa-miR-6818-3p, hsa-miR-6818-5p, hsa-miR-6819-5p, hsa-miR-6820-3p, hsa-miR-6820-5p, hsa-miR-6821-3p, hsa-miR-6822-5p, hsa-miR-6823-5p, hsa-miR-6824-3p, hsa-miR-6825-5p, hsa-miR-6826-3p, hsa-miR-6827-3p, hsa-miR-6827-5p, hsa-miR-6828-3p, hsa-miR-6829-3p, hsa-miR-6829-5p, hsa-miR-6830-5p, hsa-miR-6831-5p,
hsa-miR-6832-3p, hsa-miR-6832-5p, hsa-miR-6833-3p, hsa-miR-6833-5p, hsa-miR-6834-5p, hsa-miR-6835-5p, hsa-miR-6836-3p, hsa-miR-6838-5p, hsa-miR-6840-3p, hsa-miR-6842-3p, hsa-miR-6842-5p, hsa-miR-6843-3p, hsa-miR-6844, hsa-miR-6845-3p, hsa-miR-6845-5p, hsa-miR-6847-5p, hsa-miR-6848-3p, hsa-miR-6849-3p, hsa-miR-6851-5p, hsa-miR-6852-5p, hsa-miR-6854-5p, hsa-miR-6855-3p, hsa-miR-6856-5p, hsa-miR-6857-3p, hsa-miR-6857-5p,
hsa-miR-6859-5p, hsa-miR-6860, hsa-miR-6861-3p, hsa-miR-6861-5p, hsa-miR-6862-5p, hsa-miR-6864-3p, hsa-miR-6864-5p, hsa-miR-6865-5p, hsa-miR-6866-5p, hsa-miR-6867-5p, hsa-miR-6868-3p, hsa-miR-6870-5p, hsa-miR-6871-3p, hsa-miR-6871-5p, hsa-miR-6872-3p, hsa-miR-6873-3p, hsa-miR-6873-5p, hsa-miR-6874-5p, hsa-miR-6875-3p, hsa-miR-6875-5p, hsa-miR-6877-5p, hsa-miR-6880-5p, hsa-miR-6881-3p, hsa-miR-6883-3p, hsa-miR-6883-5p,
hsa-miR-6884-3p, hsa-miR-6884-5p, hsa-miR-6885-3p, hsa-miR-6885-5p, hsa-miR-6887-3p, hsa-miR-6887-5p, hsa-miR-6888-3p, hsa-miR-6888-5p, hsa-miR-6890-3p, hsa-miR-6890-5p, hsa-miR-6891-3p, hsa-miR-6891-5p, hsa-miR-6892-3p, hsa-miR-6893-5p, hsa-miR-6894-3p, hsa-miR-6894-5p, hsa-miR-6895-3p, hsa-miR-7-1-3p, hsa-miR-7-2-3p, hsa-miR-7-5p, hsa-miR-708-5p, hsa-miR-7106-3p, hsa-miR-7106-5p, hsa-miR-7107-5p, hsa-miR-7108-3p,
hsa-miR-7109-3p, hsa-miR-7109-5p, hsa-miR-7110-3p, hsa-miR-7110-5p, hsa-miR-7111-3p, hsa-miR-7111-5p, hsa-miR-7112-5p, hsa-miR-7113-3p, hsa-miR-7113-5p, hsa-miR-7114-5p, hsa-miR-7150, hsa-miR-7151-3p, hsa-miR-7151-5p, hsa-miR-7152-3p, hsa-miR-7153-3p, hsa-miR-7154-3p, hsa-miR-7155-5p, hsa-miR-7156-3p, hsa-miR-7156-5p, hsa-miR-7157-5p, hsa-miR-7158-3p, hsa-miR-7158-5p, hsa-miR-7159-5p, hsa-miR-7160-5p, hsa-miR-7161-3p,
hsa-miR-7161-5p, hsa-miR-7162-3p, hsa-miR-744-5p, hsa-miR-7515, hsa-miR-758-3p, hsa-miR-759, hsa-miR-760, hsa-miR-761, hsa-miR-762, hsa-miR-764, hsa-miR-765, hsa-miR-766-3p, hsa-miR-766-5p, hsa-miR-767-3p, hsa-miR-767-5p, hsa-miR-769-3p, hsa-miR-769-5p, hsa-miR-770-5p, hsa-miR-7702, hsa-miR-7703, hsa-miR-7704, hsa-miR-7705, hsa-miR-7845-5p, hsa-miR-7846-3p, hsa-miR-7847-3p,
hsa-miR-7849-3p, hsa-miR-7851-3p, hsa-miR-7852-3p, hsa-miR-7853-5p, hsa-miR-7854-3p, hsa-miR-7855-5p, hsa-miR-7975, hsa-miR-7976, hsa-miR-7977, hsa-miR-7978, hsa-miR-802, hsa-miR-8052, hsa-miR-8053, hsa-miR-8054, hsa-miR-8055, hsa-miR-8059, hsa-miR-8060, hsa-miR-8062, hsa-miR-8063, hsa-miR-8064, hsa-miR-8066, hsa-miR-8067, hsa-miR-8070, hsa-miR-8071, hsa-miR-8073,
hsa-miR-8075, hsa-miR-8077, hsa-miR-8079, hsa-miR-8080, hsa-miR-8083, hsa-miR-8085, hsa-miR-8087, hsa-miR-8089, hsa-miR-8485, hsa-miR-873-3p, hsa-miR-873-5p, hsa-miR-875-3p, hsa-miR-875-5p, hsa-miR-876-3p, hsa-miR-877-3p, hsa-miR-877-5p, hsa-miR-885-3p, hsa-miR-885-5p, hsa-miR-887-5p, hsa-miR-888-3p, hsa-miR-889-3p, hsa-miR-892a, hsa-miR-892c-3p, hsa-miR-892c-5p, hsa-miR-9-3p,
hsa-miR-9-5p, hsa-miR-920, hsa-miR-922, hsa-miR-924, hsa-miR-92a-3p, hsa-miR-92b-3p, hsa-miR-93-3p, hsa-miR-93-5p, hsa-miR-935, hsa-miR-936, hsa-miR-939-3p, hsa-miR-939-5p, hsa-miR-940, hsa-miR-942-5p, hsa-miR-943, hsa-miR-944, hsa-miR-95-5p, hsa-miR-9500, hsa-miR-96-5p, hsa-miR-98-3p, hsa-miR-98-5p, hsa-miR-99a-3p, hsa-miR-99a-5p, hsa-miR-99b-3p, hsa-miR-99b-5p

microRNA set: receptor complex (GO:0043235)
